Gene set: Obesity (extreme)
Species: Homo sapiens
Database: Harmonizome dataset GWAS Catalog SNP-Phenotype Associations
Description: disease cluster belonging to disease group metabolic (Genetic Association Database)
Link: https://www.ebi.ac.uk/gwas/search?query=Obesity (extreme)
Set type: phenotype
Association: gene-phenotype associations by manual GWAS curation
Measurement: genetic association by data aggregation from genome-wide association and other genetic association studies

Genes (10):
- FTO (FTO alpha-ketoglutarate dependent dioxygenase)
- EML6 (EMAP like 6)
- ITPR3 (inositol 1,4,5-trisphosphate receptor type 3)
- ANO3 (anoctamin 3)
- RARB (retinoic acid receptor beta)
- FBN2 (fibrillin 2)
- MACROD2 (mono-ADP ribosylhydrolase 2)
- RFTN1 (raftlin, lipid raft linker 1)
- RGS6 (regulator of G protein signaling 6)
- MLN (motilin)
